Organism: Rattus norvegicus
Source: Rat Genome Database disease ontology annotations
Evidence codes: ISO sequence orthology

Genes annotated directly (1):
- Mdh2 (malate dehydrogenase 2): ISO from OMIM; ISO from ClinVar PMID:17576681

Disease: developmental and epileptic encephalopathy 51
A developmental and epileptic encephalopathy characterized by onset of intractable seizures and hypotonia in the first days or weeks of life and severely delayed psychomotor development that has material basis in homozygous or compound heterozygous mutation in the MDH2 gene on chromosome 7q11.
Identifier: DOID:0080433
Synonyms: DEE51; early infantile epileptic encephalopathy 51; EIEE51
Parent terms: is a early infantile epileptic encephalopathy; is a autosomal recessive disease; is a developmental and epileptic encephalopathy
